Disease: Miyoshi myopathy
Species: Homo sapiens
Database: Orphanet rare diseases and associated genes
Description: A recessive distal myopathy characterized by weakness in the distal lower extremity posterior compartment (gastrocnemius and soleus muscles) and associated with difficulties in standing on tip toes.
Identifier: ORPHA:45448
Parent terms: is a Autosomal recessive distal myopathy; is a Qualitative or quantitative defects of dysferlin

Associated genes (1):
- DYSF (dysferlin): disease-causing germline mutation(s), PMID:18853459
